Organism: Rattus norvegicus
Source: Gene Ontology annotations
Aspect: biological process
Evidence codes: IEP expression pattern; ISO sequence orthology

Genes annotated directly (3):
- Mmp9 (matrix metallopeptidase 9): involved in, IEP PMID:17854381
- Rdh13 (retinol dehydrogenase 13): acts upstream of or within, ISO
- Scn11a (sodium voltage-gated channel alpha subunit 11): involved in, ISO

Further genes annotated to more specific terms (3):
- Akt2 (AKT serine/threonine kinase 2)
- Slc24a4 (solute carrier family 24 member 4)
- Slc24a2 (solute carrier family 24 member 2)

GO term: response to high light intensity
Any process that results in a change in state or activity of a cell or an organism (in terms of movement, secretion, enzyme production, gene expression, etc.) as a result of a high light intensity stimulus.
Identifier: GO:0009644
Parent terms: is a response to light intensity
Child terms with annotated genes: cellular response to high light intensity (3)
